Organism: Sus scrofa
Source: Gene Ontology annotations
Aspect: biological process
Evidence codes: IBA biological aspect of ancestor; IEA electronic annotation

Genes annotated directly (1):
- ACOD1 (aconitate decarboxylase 1): involved in, IBA; IEA

Further genes annotated to more specific terms (1):
- IL17F (interleukin 17F)

GO term: positive regulation of antimicrobial humoral response
Any process that activates or increases the frequency, rate, or extent of an antimicrobial humoral response.
Identifier: GO:0002760
Synonyms: up regulation of antimicrobial humoral response; up-regulation of antimicrobial humoral response; upregulation of antimicrobial humoral response
Parent terms: is a regulation of antimicrobial humoral response; is a positive regulation of response to biotic stimulus; is a positive regulation of humoral immune response; is a positive regulation of defense response; is a positive regulation of response to external stimulus
Regulates: positively regulates antimicrobial humoral response
Child terms with annotated genes: positive regulation of antimicrobial peptide production (1)
